presynaptic vesicle number variant
Caenorhabditis elegans, WormBase phenotype annotations

Animals exhibit a variation in the ratio of synaptic vesicles per synapse of a neuron, compared to control animals.

Identifier: WBPhenotype:0001669
Parent terms: is a presynaptic region morphology variant; is a vesicle number variant
Child terms with annotated genes: presynaptic vesicle number reduced (6)

Genes whose perturbation gives this phenotype (1):
- tba-1 (Tubulin alpha chain): (allele) WBPaper00036056

Further genes annotated to more specific terms (6):
apa-2 ehs-1 kcc-2 rab-3 syd-9 unc-26
